Organism: Drosophila melanogaster
Source: Gene Ontology annotations
Aspect: biological process
Evidence codes: IMP mutant phenotype

Genes annotated directly (1):
- FIG4 (FIG4 phosphoinositide 5-phosphatase): involved in, IMP PMID:26662798; IMP PMID:29742619

GO term: regulation of lysosome organization
Any process that modulates the frequency, rate or extent of lysosome organization.
Identifier: GO:1905671
Synonyms: regulation of lysosome organisation
Parent terms: is a regulation of vacuole organization
Regulates: regulates lysosome organization
